SCGB1C2 (Homo sapiens): relations recorded in curated interaction databases

SCGB1C2 interacts with ASPH (IntAct/BioGRID) [PMID 32296183].